Organism: Candidozyma auris
Source: Gene Ontology annotations
Aspect: biological process
Evidence codes: IEA electronic annotation

Genes annotated directly (1):
- B9J08_004068: acts upstream of or within, IEA

GO term: mitotic nuclear membrane reassembly
The mitotic cell cycle process involving ESCRTIII that results in reformation of the nuclear envelope after mitotic nuclear division. In organisms undergoing closed mitosis this involves resealing or 'repair' of the nuclear envelope in the nuclear bridge.
Identifier: GO:0007084
Parent terms: is a nuclear membrane reassembly; is a mitotic nuclear membrane organization
